Organism: Homo sapiens
Source: ChEA3 tissue library, muscle
Content: genes co-expressed with the factor in samples of this tissue

Co-expressed genes (300):
PRKAA2, RMND5A, KLHL24, PTPN4, ATP8A1, PCM1, CLASP2, ANO5, PYGO1, UBE3A, SPPL2A, CEP350, ZBTB44, USF3, HECTD1, USP24, TNKS2, HIPK3, UBR3, PCMTD1, DMD, MED13, HERC1, KIF1B, TOGARAM1,
DDI2, CDKAL1, VPS13A, USP47, PLCL2, B3GALNT2, PPP1R3A, GCFC2, TDRD3, DYRK1A, MRPS30, RALGAPA1, KIAA0232, UBR2, PPP2R3A, VEZT, SNX13, ZNF33A, N4BP2L2, USP13, SOX6, ROCK2, ZYG11B, PPM1A, CLASP1,
SAR1B, AKAP9, ATE1, CEP85L, USP15, ZC3H6, SIX4, KANSL1L, IKZF2, ELF2, CMYA5, PEX13, NR1D2, USP25, SMAD4, AC013461.1, LNPEP, BRD10, SLCO5A1, JAK2, FBXW7, TTC21B, ZNF680, FSD1L, FAM185A,
PDE4DIP, APPL1, NEB, DPP8, SIM1, REV1, ZFX, AKAP6, ZNF780B, ABCA5, VWA8, RP11-213G2.3, SOS2, ANKAR, NHLRC2, AC096949.1, QKI, TXLNB, PATJ, TCP11L2, RPS6KA3, MTPAP, WDR7, PIAS2, KLHL31,
EXOC6, UBN2, SSH2, CH17-472G23.4, KPNA4, AGTPBP1, MBNL1, MAP2K6, NR3C2, RNF115, SLC7A2, ESR1, USO1, NEK10, TTN, ZNF808, RBL1, CUL5, EGF, MYPN, ATG2B, GREB1L, ACOX1, DENND1B, TUT4,
SCAF8, VPS13D, RIF1, IDE, F8, FHIP1A, XPO4, ENAM, ARK2N, RORA, RP11-18B3.2, C14orf39, ZC3H12C, PPM1L, SALL4P7, ZNF776, ZNF91, ZNF17, TMEM65, DPH6, LNPK, PDE7A, UNC13B, RAB21, LIFR,
FGGY, ATP8A2P2, CTNNA3, DBT, CACUL1, NEU3, ZXDA, RICTOR, KLHL8, BLTP1, TMEM170B, SLC16A10, AMY2B, SLC49A4, PEX1, SFMBT1, ABCB4, UBXN2A, NAA25, ZNF573, RC3H1, KIAA0408, AGBL1, ICE2, RP11-18B3.3,
PKD2L2, BEST3, LMOD2, ADRB2, ADAM20, FOXJ3, VPS8, SRMP2, BRWD1, AGBL3, KCNJ2, TMEM14EP, ATG14, ZNF507, FBXO40, ABCC9, MORC3, PPARA, RNF144B, KIF13A, FILIP1L, KBTBD2, ZNF543, USP54, ZNF772,
ZBTB20, ZNF510, MYOM2, GPBP1L1, BKGD, ELK4, RASGRP3, TATDN2P3, EPC1, MIA2, CACNA2D1, NDUFS1, OPA1, ASH1L, GPATCH2L, ZFP3, EPS15, PTGR3, SYNJ2BP, CNOT4, MPP7, TMEM131L, PDE4D, SLC8A3, RALGAPA2,
BICRAL, ARMC8, EYA4, PSME4, ZNF844, TMEM38B, CLIP1, RP11-259P15.4, PPP1R9A, HELZ, TTBK2, MTR, LRPPRC, ZNF594, GIGYF2, ZNF790, CLPX, VPS13C, ZNF782, HFM1, KALRN, ATF7IP, PCBD2, CCSER2, KLHL41,
METTL25, RBSN, ZDHHC2, ETFBKMT, SLC60A2, KCNRG, DOP1A, CPEB3, ATOSA, OXNAD1, TOMM70, FOXN3, PRKG1, MDN1, FYTTD1, ASB11, MTUS1, GTF2IRD2B, ZNF721, FAABTP, YTHDC2, FNIP1, FAM13C, ZNF253, PCDHGB8P,
COL4A3, PTPRQ, FRY, GOLGA4, MKRN5P, RB1CC1, CTD-2540L5.9, ANAPC1, MYO9A, STARD7, HOOK3, PPP6R3, THAP9, PHTF2, FBXL4, TSPYL6, BARD1, HIVEP2, AC006994.1, LIMCH1, SVIL, NRAP, USP38, NAA30, BMP2KL

Transcription factor: SP4 (Sp4 transcription factor)
